Organism: Drosophila melanogaster
Source: Gene Ontology annotations
Aspect: biological process
Further genes annotated only to more specific terms: 1284
Evidence codes: IBA biological aspect of ancestor; IEA electronic annotation

Genes annotated directly: involved in, IEA (62):
Act5C Btk kn pdm2 Dif CG30054 Su(var)3-3 sl eys fru ct trol vap Act88F Wnt2 LanB1 hop uif Camta Wnt10 spas Megf8 PlexA mew Abl
Wnt5 if Ser tld dock Trl Sec5 Act87E moody Vav drk cta wb Cubn2 Rel PlexB dsd drpr dsh wg Act42A CG32121 Act57B Galphaq Wnt6
tok pros Creld btl NFAT Act79B chp Crk CG17760 Src42A C901 Tre1

Genes annotated directly: involved in, IBA (7):
- ara (araucan)
- Axn (Axin)
- caup (caupolican)
- CG11617 (uncharacterized protein)
- mirr (mirror)
- pho (pleiohomeotic)
- phol (pleiohomeotic like)

GO term: cell development
The cellular developmental process in which a specific cell progresses from an immature to a mature state. Cell development start once cell commitment has taken place.
Identifier: GO:0048468
Parent terms: is a anatomical structure development; is a cellular developmental process; part of cell differentiation
Child terms with annotated genes: epithelial cell development (274); pole cell development (31); germ cell development (711); oenocyte development (8); programmed cell death involved in cell development (64); neuroblast development (19); glial cell development (34); hemopoiesis (62); cell maturation (168); developmental cell growth (54); myoblast development (2); neuron development (597); stem cell development (1); muscle cell development (73); cardiac cell development (3); establishment of blood-brain barrier (19); pigment cell development (1)
